abnormal immune system organ morphology
Mus musculus (genes given as human orthologs), Harmonizome dataset MPO Gene-Phenotype Associations

any structural anomaly of lymphoid organs (Mammalian Phenotype Ontology, MP_0002722)

Link: http://www.informatics.jax.org/searches/Phat.cgi?id=MP:0002722
Set type: phenotype
Association: gene-phenotype associations from phenotyping studies of knockout mice
Measurement: association by various assays depending on phenotype

Genes (892):
PTF1A, RAPGEF6, NBEAL2, PLXND1, FGFR2, DAW1, ABL1, MGAT2, SLC37A4, PRDX1, BRCA2, MFGE8, MORF4L1, S1PR3, FZD9, TRIM21, CD34, WNT1, GPX7, DIDO1, TESPA1, MYC, ODAD2, ARID3A, NHEJ1,
LCN2, RHOH, PECAM1, IL2, SOCS3, HCST, NFE2, GDF1, FOS, KAT6A, GALNT1, NCAPH2, NOTCH1, UROS, CD5L, PRSS16, TRAF3IP2, PRKCD, PRKG1, CARD11, PIP, HYAL2, C5AR1, APC, SLC20A1,
ANK1, ARHGAP5, CUX1, BAX, POLB, TLR8, IL25, FLI1, NCOR1, BCL2, DAB1, DAD1, PTEN, IGHM, IL13RA1, CD40, UNG, TCF3, NLRP6, LGMN, RECQL4, BCL6, TREX1, SPINK1, TLR4,
GABPA, SRPX, RRM2B, APOE, EEF1A2, CTSV, COMMD3-BMI1, ITFG2, APCS, PNP, ERCC5, FADS2, NOTCH3, GFI1, PDPK1, DNAI1, SMAD3, RORC, CCR7, ITGA6, LAX1, CDKN2A, CTLA4, HAMP, ATR,
LIPA, TBK1, IFNG, CEBPE, ITGA2B, SLC29A3, ALDH1A2, PPT1, TWIST2, BCO2, LYN, CCR6, CD37, SCARF1, DOCK2, IL2RB, PTPN2, HPRT1, ZDHHC13, TRIB1, SH2D3C, AKAP13, ERAP1, CRH, ID3,
HOXA1, DMTF1, GHR, DLK1, ARAF, NLRC5, TNFSF12, MIR144, MAPKAPK2, IGFBP2, MAML1, CBX4, PTPRC, IL12RB2, FASLG, CLEC10A, CREBBP, SOS1, CRIP3, PREP, C3, OTUD7B, CDKN1A, HAVCR1, RASA3,
CD86, KCNN4, BCL10, EXOC6, TCF7, MITF, BANK1, PPP3CB, CDKN2B, SPHK1, MAN2B1, KDM8, XRCC5, JAG2, CTSG, MAN2A1, ICOSLG, ADD2, EPOR, FECH, ELMOD1, LEFTY2, GBA1, ATP2B4, BECN1,
PATZ1, MIR451A, EPO, CISH, EGLN1, SP4, AKAP12, ITGAD, PIKFYVE, DUSP6, KL, ABCC4, STAT5B, DNAAF4, BIRC3, GON4L, PTGER1, SAMD9L, SOX11, SH3BP2, GADD45B, FUT7, LTA, PSTPIP2, CXCR5,
PURA, ZBTB46, IL6ST, ALPL, PRKCH, KLHL6, CA6, HELLS, TBX1, DNMT3B, MIR155, PPP1R15A, RAMP2, SELE, SP3, TBXT, TBATA, CHST4, IGF2BP1, INCA1, PARP14, ITGB7, CACYBP, CARMIL2, CEBPA,
BSCL2, PKLR, CSF1, PKN1, SNORD50B, GNAS, SASH3, STK36, FNIP1, RUNX2, IL2RG, SLC35C1, TAL1, CDH17, HOXA3, CCNE1, CD3E, WT1, NBN, ELAVL1, RIPK1, WIPF1, MTUS1, RGS3, SLC14A1,
FCMR, SIX1, CD7, PFKM, SLC2A10, PAX9, SLC7A7, ASL, HYDIN, ZFP36, PGAP3, NFKBIA, TNFSF10, VAV2, UNC93B1, SNX27, IKBKG, SCG5, CASP3, FOXO3, ULK1, GPC3, DRD2, MADCAM1, MALT1,
TPX2, IL10, GNB1L, SOCS1, BCL3, MXRA7, INPP5D, ITGB2, CARM1, HIVEP2, IFNGR1, APEX2, IFT140, STUB1, SPIC, CEP290, POLD1, PRF1, NFKB1, C4A, NCOA3, IL31RA, TCF12, NFKB2, CD247,
DCC, SEMA4D, TBXA2R, XRCC6, IL2RA, PRKDC, DNASE1, SMURF2, NFKBID, FBXL5, EPGN, POU2AF1, AHSP, MFSD8, HHIP, SFN, SLC4A4, AMER1, JAK1, NDST1, TCF21, PAG1, TPP2, MXI1, ARL6IP5,
RUNX1, MAD2L1, TGFB1, HOXA9, GDNF, MDC1, CD28, PHC1, BST2, NCOR2, CD22, NODAL, SGPL1, EPAS1, FCGR2B, CDKN2C, ETS1, HJV, BLNK, MUC2, RIGI, TERC, SPI1, SNORD50A, CD200,
NLK, EPB41, ARHGAP1, MSI2, ITGB3, RFX5, RASSF5, DCLRE1C, BMAL1, CXCL13, FOXP3, PBX1, ACVR2B, TGFBI, KLF1, NFE2L2, PPM1D, SAC3D1, KCNE2, DEDD, NPR2, CYP27B1, DSG4, ZC3H12A, AHR,
UNC13D, SELENBP1, ALOX5, TET2, PELI1, HSH2D, CALCRL, NFAT5, MTOR, AZGP1, NFKBIB, GCSAM, TNF, CTSD, TYROBP, MFNG, NFKBIZ, IKZF3, LAT2, CIITA, NPRL3, RPL27A, ASB1, BACH2, DNAH5,
TNFSF13, CD79B, MARVELD2, LTB, SPTB, BAD, TNFRSF10A, CITED2, S1PR2, ITGA4, CYTIP, LEP, TP53, TOP3B, REV1, TLX1, PTCRA, CHD7, IRF2, GNAI2, CIDEB, PICALM, EPB42, LYZ, FOXN1,
BAG4, CD4, CCND3, DTX1, AKT1, TNS3, NLRP12, NDFIP1, ERCC2, ICOS, ODAD3, CP, CYP1A1, NKX3-2, TLR7, EPS15, CACNA1A, AIF1, BCL11B, FLT3, BIN3, JAK3, CYS1, RGS13, SGSH,
ELF4, PPIA, GADD45A, BNIP3L, BRAF, IFNB1, ATP4A, IRF1, PI16, SPTA1, CD19, ID2, DNASE2, USP21, TBC1D4, DIAPH1, IL7, MPIG6B, TNIP1, STK4, CD74, TOMM5, PFDN1, LRFN2, TNFRSF8,
BHLHE40, TERT, PTPN6, CORO1A, THBD, ARHGEF1, KDELR1, FPR2, CFC1, GNRH1, ALOX15, RBL1, ERCC1, FGF7, KIT, FXR1, ZEB1, GPI, MERTK, EGR1, VEGFA, LTBR, ELK4, LAIR1, BOK,
CCL25, EP300, ITGAL, THEMIS, CYLD, RELA, SATB1, SIRT1, PRKAA1, PCSK1, RGS1, LCK, FUS, PPT2, BTK, PIK3C2A, PRDX2, CD84, TBC1D32, EWSR1, DBNL, SIGLEC1, LBR, XRCC4, DRC1,
E2F4, MPZL3, SIT1, GIMAP1-GIMAP5, MKS1, MAP3K14, DKC1, HFE, TNFRSF1A, TDP2, SLC22A6, SPPL2A, B4GALT1, IL21, TK1, PTPRJ, ZFP36L2, LAMA2, CRKL, CD40LG, MEGF8, RFTN1, MEFV, ADAMTS6, CSF2,
WWOX, IREB2, MPL, SKIL, ABCA1, LAG3, CDKN1C, SELL, RASSF2, STK11, CD72, PKP3, OCA2, ADH5, NOD2, RAF1, SHARPIN, SMAP1, PSAP, KLRK1, CDKN1B, FBLN1, RNF8, AGPAT2, STAT3,
PDGFRA, AP2B1, GRB14, RORA, ZMPSTE24, E2F2, MST1R, SLC4A1, PSIP1, KMT2E, STIM1, TNFSF11, RNF168, PLCG2, AFF1, TNFSF15, CD8B, SIPA1, VHL, SNAI2, GSTK1, ANGPTL4, LAT, ATM, SMAD7,
HMGA1, PPP5C, EFNB2, BMF, PCMT1, ATMIN, VDR, TNFRSF11A, FOXC2, PARL, PIK3CD, TNFRSF13C, PTPN22, WHRN, IL7R, PAPPA2, SLC40A1, DCK, GPR132, MAVS, TNFRSF25, CTNNB1, CTC1, STAT5A, IL10RB,
PTGS2, FYB1, NFATC2, DEF6, HAX1, CACNA2D2, HLA-DQB1, FGF23, PCLAF, PKD2, TSPAN33, TANK, KITLG, F9, CD3G, PRNP, PTPN11, PTP4A2, GDF11, GLB1, LAMP2, GGT1, ESRRA, NKX2-5, FGF10,
IRF4, CBFA2T3, IRAK3, SMG1, ARID4A, RIPPLY3, CLEC4D, IL34, MSMB, NEU1, NEDD9, ST6GAL1, PTPRCAP, INVS, KLF13, SIAE, RUVBL2, CSF1R, AQP3, GAPT, PTCH2, FIG4, GABPB2, NOS2, WAS,
IL15RA, HPGDS, IDS, IL1RN, CTSA, TGFBR3, RUNX3, AGR2, LIG4, ESR1, GATA3, TACC3, IGKC, HOXB9, PAX1, TNFSF13B, NR1H4, CCR9, PKNOX1, NLRP3, IL15, EFEMP1, TRAF6, DHRS7B, MCM2,
PRKCQ, HOXB4, FEN1, JMJD6, MC2R, RNF128, SERPINC1, POLE, LIG1, CFTR, KMT2A, LCP2, MARK2, KIFAP3, NPY1R, ITPKB, PCGF2, CACNB4, LMNA, ACKR3, TRAF2, TOM1L2, TNFAIP3, TRADD, NRAS,
ZFPM1, PCSK5, JARID2, SPIB, REL, TWSG1, MARCO, CYCS, RAD50, RELB, EDNRA, FLVCR1, TRAF1, PROX1, SYK, ZAP70, TNS2, PKHD1, HTRA2, TXNIP, RAG1, RC3H1, SIRT6, TINF2, ATCAY,
POLM, LHCGR, LTBP4, ASXL1, ARID5B, DOCK8, FES, SMPD1, IGLL1, MDM2, BCL2L11, JAK2, PLCD1, VAV1, CD47, GFRA1, BUB1B, TPI1, ZIC3, ABCC10, MYB, ITK, FLT3LG, WNT4, CCR2,
CDK6, RASGRP1, LDHA, CIROZ, PLG, BBC3, TP63, BAG3, CD79A, ACKR4, FSHR, NOTCH2, NPM1, HLA-DQA1, AIRE, RPL22, PAX3, SERPINI2, TFR2, BCL11A, HMOX1, TP53BP1, FCAMR, PGM3, SH2D1A,
ZBTB1, B3GNT5, PDCD1, SELP, ATG5, RAG2, TRIP10, MYBL1, SOAT1, LEPR, FAS, PITX2, ESR2, PRKCZ, TMPRSS6, ADRM1, CXCR4, NCKAP1L, TIPE2, TPO, CHRD, CHD2, PRKAG1, HR, CCNB2,
ENTPD1, CCRL2, F2R, TNFRSF21, CCDC39, NFATC3, HK1, NPC1, PYCARD, GLRA1, NKX2-3, TGM2, KLF3, TTC7A, PTTG1, PCGF3, GLMP, SLC19A1, CEBPB, TFRC, PLA2G15, IKZF1, CD2AP, TNFRSF13B, CXCR2,
SLC46A2, MTSS1, CBFB, IL36R, PTGS1, E2F1, PIK3CG, CYP11B2, GIT2, PAWR, STEAP3, GPR83, COL10A1, ERRFI1, RHBDF1, ADM, IRF8, CR2, SLC11A2, RNASEL, LTF, TCIRG1, LRP2, PIK3AP1, SH2B3,
KRT8, PDCD1LG2, ING1, MCM4, EYA1, ECE1, RRAS2, CBL, KISS1R, DNAH11, GRAP2, TRAF3, TOX, GATA1, ING2, TRAT1, GSTZ1
